Organism: Homo sapiens
Source: Gene Ontology annotations
Aspect: biological process
Evidence codes: IMP mutant phenotype

Genes annotated directly (1):
- ANK2 (ankyrin 2): involved in, IMP PMID:12571597; IMP PMID:18832177; IMP PMID:21859974

Further genes annotated to more specific terms (8):
CACNA1D, CACNA1G, GJA5, GJC1, HCN4, KCNA5, SCN3B, SCN5A

GO term: SA node cell to atrial cardiac muscle cell communication
The process that mediates interactions between an SA node cardiomyocyte and its surroundings that contributes to the process of the SA node cardiomyocyte communicating with an atrial cardiomyocyte in cardiac conduction. Encompasses interactions such as signaling or attachment between one cell and another cell, between a cell and an extracellular matrix, or between a cell and any other aspect of its environment.
Identifier: GO:0086070
Synonyms: SA node cardiac muscle cell to atrial cardiac muscle cell communication; SA node cardiomyocyte to atrial cardiomyocyte communication; SAN cardiomyocyte to atrial cardiomyocyte communication; sinoatrial node cardiomyocyte to atrial cardiomyocyte communication
Parent terms: is a cell communication involved in cardiac conduction
Child terms with annotated genes: SA node cell to atrial cardiac muscle cell signaling (7); SA node cell to atrial cardiac muscle cell communication by electrical coupling (2)
